GO term: positive regulation of response to endoplasmic reticulum stress
Species: Gallus gallus
Database: Gene Ontology annotations
Description: Any process that activates or increases the frequency, rate or extent of response to endoplasmic reticulum stress.
Identifier: GO:1905898
Synonyms: positive regulation of cellular response to endoplasmic reticulum stress; positive regulation of ER stress response; positive regulation of response to ER stress; up regulation of cellular response to endoplasmic reticulum stress; up regulation of ER stress response; up regulation of response to endoplasmic reticulum stress
Parent terms: is a positive regulation of cellular process; is a positive regulation of response to stimulus; is a regulation of response to endoplasmic reticulum stress
Regulates: positively regulates response to endoplasmic reticulum stress
Child terms with annotated genes: positive regulation of endoplasmic reticulum unfolded protein response (5); positive regulation of endoplasmic reticulum stress-induced intrinsic apoptotic signaling pathway (2); positive regulation of ERAD pathway (10)
Aspect: biological process
Evidence codes: IEA electronic annotation

Genes annotated directly (1):
- SHISA5 (shisa family member 5): involved in, IEA

Further genes annotated to more specific terms (16):
AGR2, ATF6B, ATXN3, CAV1, ERN1, HERPUD1, NCK1, PIK3R1, RNFT1, RNFT2, SIK2, SIRT1, STUB1, TMEM259, UBQLN1, USP13
